Organism: Mus musculus
Source: Gene Ontology annotations
Aspect: biological process
Evidence codes: IMP mutant phenotype

Genes annotated directly (1):
- Adra1d (adrenergic receptor, alpha 1d): acts upstream of or within, IMP PMID:12595294

GO term: negative regulation of the force of heart contraction involved in baroreceptor response to increased systemic arterial blood pressure
Any process that decreases the force with which the cardiac muscles of the heart pump blood through the circulatory system as a result of the baroreceptor response to increased blood pressure.
Identifier: GO:0001986
Synonyms: decreased force of heart contraction during baroreceptor response to increased systemic arterial blood pressure; decreased strength of cardiac contraction during baroreceptor response to increased blood pressure
Parent terms: is a negative regulation of heart contraction; part of baroreceptor response to increased systemic arterial blood pressure
